mmu-miR-92a
Mus musculus, miRecords validated targets

Validated targets (2):
- LOC100048439: PMID 17575136
- Mylip (myosin regulatory light chain interacting protein): PMID 17575136
